microRNA set: chr1 907622 917845
Species: Gallus gallus
Database: miEAA, miRBase Cluster precursor

microRNAs (2):
- gga-mir-6629
- gga-mir-6676
